Helicoverpa armigera: curated Gene Ontology annotations
Source: UniProt-GOA
Evidence codes: IMP mutant phenotype; ISS sequence or structural similarity

hemocyte proliferation (biological process, GO:0035172)
- AK2 (Adenylate kinase): involved in, IMP PMID:23020757

ATP hydrolysis activity (molecular function, GO:0016887)
- actA3a (Actin, cytoplasmic A3a): enables, ISS
- actA3b (Actin-A3b, cytoplasmic): enables, ISS
